Organism: Homo sapiens
Source: Enrichr library lncHUB lncRNA Co-Expression
Set type: genes whose expression correlates most with the named gene across public RNA-seq samples
Resource: https://amp.pharm.mssm.edu/lnchub/

Genes (99):
A1CF, ABCB10, AFTPH, ALG11, AP1AR, APOOL, ARFGEF2, ARL13A, ARL5B, ATAD2B, ATP13A3, ATR, AVL9, BCLAF3, BRWD3, BTAF1, CARNMT1, CCDC18, CD46, CMTR2, COG3, DDI2, DENND4C, EEA1, EIF2S3B,
ERI2, ERICH6B, ESRP2, FBXO48, FMO5, FRRS1, GMCL2, HERC4, HNF4A, IDE, ITCH, KDM7A, LARP1B, LARP4, LBR, LCOR, LNX2, LPGAT1, MAP3K2, MBNL3, MED14, MOGAT3, MYSM1, NCOA2, NEDD4,
NR1I2, NUFIP2, PANK3, PI4K2B, PKN2, POF1B, PRDM10, PTBP3, PUS10, PUS7L, RALGPS2, RBM12B, RBM39, RBM41, RNF43, ROCK2, RPS6KA3, RREB1, SCAF11, SCML1, SEPSECS, SLC35A3, SLC35D1, SLC38A9, SLC67A2,
SMG1, SRPK1, STRN, STT3B, STX17, TAB3, TAF1, THOC2, TYW5, UBXN4, USF3, USP37, VIL1, VPS13A, VPS36, XIAP, XRN1, XYLB, ZFC3H1, ZMYM1, ZNF518A, ZNF800, ZNF81, ZXDB

Gene list: TAB3-AS1
